# Progenitor cells, Muller glia

Organism: Mus musculus
Source: singleCellBase
Tissue: Muller glia

Markers, PMID 33004674 (1):
Cdk4

Subtypes: Retinal progenitor cells
Papers: Gene regulatory networks controlling vertebrate retinal regeneration
